Module: M15.14
Species: Homo sapiens
Database: BloodGen3 blood transcription modules
Module aggregate: A33
Method: co-expression across 16 blood transcriptome conditions

Genes (47):
- LRP3 (LDL receptor related protein 3)
- ADD1 (adducin 1)
- ARSB (arylsulfatase B)
- TLE4 (TLE family member 4, transcriptional corepressor)
- PCTP (phosphatidylcholine transfer protein)
- ARSA (arylsulfatase A)
- GBGT1 (globoside alpha-1,3-N-acetylgalactosaminyltransferase 1 (FORS blood group))
- CDKN2C (cyclin dependent kinase inhibitor 2C)
- DACH1 (dachshund family transcription factor 1)
- MXD3 (MAX dimerization protein 3)
- IER2 (immediate early response 2)
- COTL1 (coactosin like F-actin binding protein 1)
- MANBAL (mannosidase beta like)
- TTC32 (tetratricopeptide repeat domain 32)
- GK2 (glycerol kinase 2)
- PRKCZ (protein kinase C zeta)
- HS.122456
- HS.282800
- HS.308073
- HS.490981
- HS.564874
- OSGIN2 (oxidative stress induced growth inhibitor family member 2)
- NHSL2 (NHS like 2)
- C5 (complement C5)
- CYB5A (cytochrome b5 type A)
- PPP3CA-DT (PPP3CA divergent transcript)
- RNF141 (ring finger protein 141)
- GRIPAP1 (GRIP1 associated protein 1)
- ST13P7 (ST13, Hsp70 interacting protein pseudogene 7)
- RILPL1 (Rab interacting lysosomal protein like 1)
- SDHAF3 (succinate dehydrogenase complex assembly factor 3)
- RUNX2 (RUNX family transcription factor 2)
- LSMEM1 (leucine rich single-pass membrane protein 1)
- ARHGAP27 (Rho GTPase activating protein 27)
- GFOD2 (Gfo/Idh/MocA-like oxidoreductase domain containing 2)
- ABCG1 (ATP binding cassette subfamily G member 1)
- SIGLEC9 (sialic acid binding Ig like lectin 9)
- TMEM165 (transmembrane protein 165)
- TRIM27 (tripartite motif containing 27)
- SBF2 (SET binding factor 2)
- ZMYND15 (zinc finger MYND-type containing 15)
- CCNG2 (cyclin G2)
- ST3GAL2 (ST3 beta-galactoside alpha-2,3-sialyltransferase 2)
- LEPR (leptin receptor)
- DOCK8-AS1 (DOCK8 antisense RNA 1)
- TMEM127 (transmembrane protein 127)
- LINC00173 (long independently transcribed non-coding RNA 173)
